microRNA set: regulation of chylomicron remnant clearance (GO:0090320)
Species: Mus musculus
Database: miEAA, GO Annotations indirect mature

microRNAs (3):
mmu-miR-1896, mmu-miR-298-5p, mmu-miR-709
